Organism: Homo sapiens
Source: ChEA3 tissue library, upper GI
Content: genes co-expressed with the factor in samples of this tissue

Co-expressed genes (300):
RFXAP, APOF, SPMIP11, RPL21P3, ZNF860, RP11-385J1.3, AC005189.6, U40455.1, RPS4XP4, CHEK1, KRR1P1, ABRA, APOOP5, EEF1A1P30, SETP9, RPSAP74, TRIM60P14, FAM86LP, NEK9, AC004019.10, PAPOLB, PABPC1P7, MTATP6P27, RP11-341D18.6, RP11-654E17.2,
ZNF284, RPL12P10, BRINP2, PABPC1P8, AC073069.2, DNAJC19P1, RP11-820I16.2, CHORDC2P, PTCH1, RP11-1281K21.1, RP11-241F15.7, CTD-2235C13.1, RPL5P3, KNOP1P4, RP11-267M23.6, TNN, GABRB1, ZPR1P1, RP11-452K12.6, TBCC, FMO6P, CBX1P2, RP1-22N22.1, RPS24P16, TNFRSF10C,
RP11-481K9.4, RP11-386M24.4, HMGB1P21, FTH1P1, RPL7P19, TBX21, RP13-198D9.4, PTMAP1, ZNF887P, RP11-389O22.5, SELENOV, RPL21P132, ITPRID1, SEC14L1P1, RNASEL, SLC67A1-AS, RP11-567M21.3, ARL9, RP11-77H9.1, CWC25, RPL7AP8, NOS3, IZUMO1, JSRP1, NDUFA3P3,
CMTM2, AC069154.4, RPL23AP97, RP11-75L1.2, ASF1B, CTTNBP2, ANTKMT, MPIG6B, CEP128, LDLRAD4, C17orf58, SUPT20HL2, CTB-1048E9.7, ADAM5, CHSY1, PRKAR2A, RP11-429P3.2, ATP8A2, ABHD14B, P4HA3, RPL9P18, ZNF624, NAALADL1, HNRNPA1P16, CCDC61,
IL1RAPL2, KANSL1L, TMEM186, MPPED1, GLRB, WTAPP1, SEL1L2, GLG1, WNK3, ZFP69B, TMEM170B, NKD2, RB1CC1, CEMP1, AP002381.2, HACL1, AGGF1, RPS4XP8, PELI2, RIPPLY3, BTF3P8, KCNA1, GPRIN2, PHF1, SPACA7,
ZNF717, AC002366.3, RPL10AP5, KCNIP3, RP11-40H20.5, FBLN7, RP11-1281K21.10, RHEBP2, RPL29P14, AD000091.3, QPCT, AC016909.2, RP11-54O7.10, FAM186A, AC005722.4, PMS2P2, TMEM229B, CDK17, CTD-2554C21.2, RP5-1065J22.2, S1PR1, ULK3, GOT1L1, MAPK6P2, CEP164,
CNTNAP3, RP3-454G6.2, SYT2, SLFN12, KLRC1, SULT4A1, CFHR3, GUCA1A, NAT14, DCP2, RP13-395E19.4, RPS26P11, E2F2, YWHAQP5, DNAAF9, DHFR, P2RY6, ARX, STKLD1, DAOA, FCF1P6, PTMA, RP11-1415C14.4, SLC35F1, BMPR1AP1,
PROS2P, IARS2P1, WASF4P, AC007325.3, AC023491.1, PKN2, ANKRD26P4, SLC9A7, PGGT1BP1, CTD-2015B23.2, RPL7P53, NPIPB8, FFAR1, RP11-446P9.1, RP11-26H16.4, PPP1R14D, PKHD1, RP4-781L3.1, FHL5, CPNE9, RPL7AP26, VN2R3P, ZNF92, WWC2, TGM7,
RPS6KL1, NPM1P13, AL121578.7, NLRP6, APOBEC2, CACNA2D1, TAS1R1, TMSB4Y, TAMALIN, IL18R1, LY75-CD302, PAFAH1B1, HSD17B14, LRRC58, ZNF2, RPS26P54, CHRNB3, HNRNPKP2, CD81, RPTN, POC1B, FBLN5, GUSBP3, KLF17, OR8B1P,
RPA3, SRRM3, ANKRD31, AFF4, RPL31P1, ROBO1, TMA7, RPL10L, FOXI3, BRPF3, POGZ, PLXDC2, MTPAP, ZBED10P, PAF1, TRMT10C, RRP36, USP45, CLP1, PTPN4, SULT2A1, ZNF623, RBM48, ZNF195, RPSAP28,
TMEM178A, RPL12P1, RP11-347C12.1, SLC10A6, BUB3, ZNF681, CALCB, TTLL6, SLIRP-OT1, PTPN5, USP37, NDST3, KNTC1, POU5F1, RCBTB1, PDCD6IPP1, NOP56P3, EFEMP2, MED17, ZFAND2B, TM6SF2, RP11-170M17.2, PAM16, CRTAC1, ZNF93,
RP4-725G10.3, CRPPA, GABRR3, RPS15AP3, HERC2P10, CROT, OSCP1, SERF1A, HMGB1P24, RETREG2, CFAP97, MBD5, ARHGEF7, MTCYBP14, ZNF142, RP11-57G10.1, RPS15AP11, CTD-2124B8.2, NAP1L4, CD37, ST8SIA4, SMIM45, RIMS1, ATP2B1, PLIN1

Transcription factor: ZNF654 (zinc finger protein 654)
